positive regulation of uterine smooth muscle relaxation
Homo sapiens, Gene Ontology annotations

Any process that activates or increases the frequency, rate or extent of uterine smooth muscle relaxation.

Identifier: GO:1900721
Synonyms: activation of smooth muscle relaxation of the uterus; positive regulation of smooth muscle relaxation of the uterus; up regulation of smooth muscle relaxation of the uterus; up regulation of uterine smooth muscle relaxation; up-regulation of smooth muscle relaxation of the uterus; up-regulation of uterine smooth muscle relaxation
Parent terms: is a regulation of uterine smooth muscle relaxation; is a positive regulation of relaxation of smooth muscle
Regulates: positively regulates uterine smooth muscle relaxation
Aspect: biological process
Evidence codes: IEA electronic annotation

Genes annotated directly (1):
- ABCC8 (ATP binding cassette subfamily C member 8): involved in, IEA
